Mycoplasmoides pneumoniae M129: curated Gene Ontology annotations
Source: UniProt-GOA
Evidence codes: EXP inferred from experiment; IDA direct assay; IMP mutant phenotype; IPI physical interaction; ISS sequence or structural similarity

L-ascorbic acid metabolic process (biological process, GO:0019852)
- ulaF (Probable L-ribulose-5-phosphate 4-epimerase UlaF): involved in, ISS

glycerol metabolic process (biological process, GO:0006071)
- glpK (Glycerol kinase): involved in, ISS

lipid biosynthetic process (biological process, GO:0008610)
- MPN_483 (Processive diacylglycerol beta-glycosyltransferase): involved in, IDA PMID:17697098

pentose-phosphate shunt, non-oxidative branch (biological process, GO:0009052)
- rpiB (Probable ribose-5-phosphate isomerase B): involved in, ISS

plasminogen activation (biological process, GO:0031639)
- gapA (Glyceraldehyde-3-phosphate dehydrogenase): involved in, IDA (has input UniProtKB:P00747) PMID:26667841
- pyk (Pyruvate kinase): involved in, IDA (has input UniProtKB:P00747) PMID:26667841
- pdhB (Pyruvate dehydrogenase E1 component subunit beta): involved in, IDA (has input UniProtKB:P00747) PMID:26667841

positive regulation of fibrinolysis (biological process, GO:0051919)
- gpmI (2,3-bisphosphoglycerate-independent phosphoglycerate mutase): involved in, IDA (has input fibrinogen complex) PMID:26667841
- pdhB: involved in, IDA (has input fibrinogen complex) PMID:26667841

protein localization to cell surface (biological process, GO:0034394)
- gapA: involved in, IDA PMID:21546586

symbiont-mediated activation of host inflammasome-mediated signal transduction (biological process, GO:0141079)
- cards (ADP-ribosylating toxin CARDS): involved in, EXP PMID:25538194

symbiont-mediated perturbation of host vacuole organization (biological process, GO:0044075)
- cards: involved in, IMP PMID:25139904

1-phosphofructokinase activity (molecular function, GO:0008662)
- fruK (Putative 1-phosphofructokinase): enables, ISS

3'(2'),5'-bisphosphate nucleotidase activity (molecular function, GO:0008441)
- nrnA (Bifunctional oligoribonuclease and PAP phosphatase NrnA): enables, EXP PMID:22114320; enables, EXP PMID:21087930

3'-5' DNA helicase activity (molecular function, GO:0043138)
- pcrAs (ATP-dependent DNA helicase PcrA-short): enables, EXP PMID:23894687
- pcrA (ATP-dependent DNA helicase PcrA): enables, EXP PMID:23894687

5'-3' DNA helicase activity (molecular function, GO:0043139)
- pcrAs: enables, EXP PMID:23894687
- dnaB (Replicative DNA helicase DnaB): enables, ISS
- pcrA: enables, EXP PMID:23894687

6-phosphofructokinase activity (molecular function, GO:0003872)
- pfkA (Probable ATP-dependent 6-phosphofructokinase): enables, ISS

ATP hydrolysis activity (molecular function, GO:0016887)
- pcrAs: enables, EXP PMID:23894687
- dnaB: enables, ISS
- pcrA: enables, EXP PMID:23894687

FMN adenylyltransferase activity (molecular function, GO:0003919)
- ribF (Bifunctional riboflavin kinase/FMN adenylyltransferase): enables, ISS

L-ribulose-phosphate 4-epimerase activity (molecular function, GO:0008742)
- ulaF: enables, ISS

RNA-DNA hybrid ribonuclease activity (molecular function, GO:0004523)
- rnhC (Ribonuclease HIII): enables, ISS

bis(5'-nucleosyl)-tetraphosphatase (symmetrical) activity (molecular function, GO:0008803)
- MPN_336 (Probable nicotinate-nucleotide adenylyltransferase/Ap4A hydrolase): enables, ISS

fibronectin binding (molecular function, GO:0001968)
- tuf (Elongation factor Tu): enables, IPI with UniProtKB:P02751 PMID:12421310
- pdhB: enables, IPI with UniProtKB:P02751 PMID:12421310

glyceraldehyde-3-phosphate dehydrogenase (NAD+) (phosphorylating) activity (molecular function, GO:0004365)
- gapA: enables, ISS

glycerol kinase activity (molecular function, GO:0004370)
- glpK: enables, ISS

glycerol-3-phosphate oxidase activity (molecular function, GO:0004369)
- glpD (Glycerol 3-phosphate oxidase): enables, EXP PMID:25712468; enables, EXP PMID:19028882

glycine-tRNA ligase activity (molecular function, GO:0004820)
- glyQS (Glycine--tRNA ligase): enables, ISS

guanine phosphoribosyltransferase activity (molecular function, GO:0052657)
- hpt (Hypoxanthine-guanine phosphoribosyltransferase): enables, ISS

hypoxanthine phosphoribosyltransferase activity (molecular function, GO:0004422)
- hpt: enables, ISS

methionyl-tRNA formyltransferase activity (molecular function, GO:0004479)
- fmt (Methionyl-tRNA formyltransferase): enables, ISS

nicotinamide phosphoribosyltransferase activity (molecular function, GO:0047280)
- MPN_047 (Nicotinamide phosphoribosyltransferase): enables, ISS

nicotinate-nucleotide adenylyltransferase activity (molecular function, GO:0004515)
- MPN_336: enables, ISS

phosphatidate cytidylyltransferase activity (molecular function, GO:0004605)
- cdsA (Putative phosphatidate cytidylyltransferase): enables, ISS

phosphoenolpyruvate-protein phosphotransferase activity (molecular function, GO:0008965)
- ptsI (Phosphoenolpyruvate-protein phosphotransferase): enables, ISS

protein binding (molecular function, GO:0005515)
- cards: enables, IPI with UniProtKB:P07355 PMID:25139904; enables, IPI with UniProtKB:Q8IWL2 PMID:15845487; enables, IPI with UniProtKB:P07355 (occurs in cell surface) PMID:25139904
- groEL (Chaperonin GroEL): enables, IPI with UniProtKB:P75104 PMID:19965468
- tkt (Transketolase): enables, IPI with UniProtKB:P00747 PMID:26667841; enables, IPI with UniProtKB:P04004 PMID:27616280
- eno (Enolase): enables, IPI with UniProtKB:P00747 PMID:23197176
- gpmI: enables, IPI with UniProtKB:P00747 PMID:26667841; enables, IPI with UniProtKB:P04004 PMID:27616280
- P1 (Adhesin P1): enables, IPI with UniProtKB:P75344, UniProtKB:P75390 PMID:10746778; enables, IPI with UniProtKB:P0CJ81, UniProtKB:P75330, UniProtKB:P75344, UniProtKB:Q50360 PMID:10746778
- hmw1 (Cytadherence high molecular weight protein 1): enables, IPI with UniProtKB:P0CJ81, UniProtKB:P11311, UniProtKB:P75330, UniProtKB:P75344 PMID:10746778
- tuf: enables, IPI with UniProtKB:P02751 PMID:18411296
- p65 (Proline-rich P65 protein): enables, IPI with UniProtKB:P11311, UniProtKB:P75330, UniProtKB:P75344, UniProtKB:Q50360 PMID:10746778
- gapA: enables, IPI with UniProtKB:P02751 PMID:27616280; enables, IPI with UniProtKB:P00747 PMID:26667841; enables, IPI with UniProtKB:P02788 PMID:27616280
- mnmE (tRNA modification GTPase MnmE): enables, IPI with UniProtKB:P78012 PMID:19965468
- hmw3 (Cytadherence high molecular weight protein 3): enables, IPI with UniProtKB:P0CJ81, UniProtKB:P11311, UniProtKB:P75330, UniProtKB:P75344 PMID:10746778
- pyk: enables, IPI with UniProtKB:P00747 PMID:26667841; enables, IPI with UniProtKB:P02788 PMID:27616280; enables, IPI with UniProtKB:P04004 PMID:27616280
- pdhB: enables, IPI with UniProtKB:P00747 PMID:26667841; enables, IPI with UniProtKB:P02788 PMID:27616280; enables, IPI with UniProtKB:P04004 PMID:27616280
- pdhC (Dihydrolipoyllysine-residue acetyltransferase component of pyruvate dehydrogenase complex): enables, IPI with UniProtKB:P02751 PMID:27616280; enables, IPI with UniProtKB:P00747 PMID:26667841; enables, IPI with UniProtKB:P02788 PMID:27616280
- pdhA (Pyruvate dehydrogenase E1 component subunit alpha): enables, IPI with UniProtKB:P00747 PMID:26667841; enables, IPI with UniProtKB:P02788 PMID:27616280; enables, IPI with UniProtKB:P04004 PMID:27616280
- pdhD (Dihydrolipoyl dehydrogenase): enables, IPI with UniProtKB:P00747 PMID:25978044
- dnaK (Chaperone protein DnaK): enables, IPI with UniProtKB:P11311, UniProtKB:P75390 PMID:10746778; enables, IPI with UniProtKB:P0CJ81, UniProtKB:P11311, UniProtKB:P75330, UniProtKB:Q50360 PMID:10746778
- p30 (30 kDa adhesin-related protein): enables, IPI with UniProtKB:P0CJ81, UniProtKB:P11311, UniProtKB:P75344, UniProtKB:Q50360 PMID:10746778
- polC (DNA polymerase III PolC-type): enables, IPI with UniProtKB:P78014 PMID:19965468
- recA (Protein RecA): enables, IPI with UniProtKB:P75080 PMID:19965468
- ldh (L-lactate dehydrogenase): enables, IPI with UniProtKB:P00747 PMID:26667841; enables, IPI with UniProtKB:P04004 PMID:27616280

protein dimerization activity (molecular function, GO:0046983)
- glyQS: enables, ISS

riboflavin kinase activity (molecular function, GO:0008531)
- ribF: enables, ISS

ribose-5-phosphate isomerase activity (molecular function, GO:0004751)
- rpiB: enables, ISS

site-specific DNA-methyltransferase (adenine-specific) activity (molecular function, GO:0009007)
- mte1 (Type II methyltransferase M.MpnI): enables, EXP PMID:23300489

zinc ion binding (molecular function, GO:0008270)
- ulaF: enables, ISS

attachment organelle membrane (cellular component, GO:0033111)
- pdhB: located in, IDA PMID:12421310

cell surface (cellular component, GO:0009986)
- cards: located in, EXP PMID:20199607; located in, EXP PMID:15845487; located in, IDA PMID:25139904
- orf6 (Adhesin P40/P90): located in, EXP PMID:33057023; located in, EXP PMID:1612757
- P1: located in, EXP PMID:20199607; located in, EXP PMID:21631602
- p65: located in, EXP PMID:7768845
- pdhB: located in, IDA PMID:25978044
- pdhC: located in, IDA PMID:25978044
- pdhA: located in, IDA PMID:25978044

cytoplasm (cellular component, GO:0005737)
- pfkA: located in, ISS
- cards: located in, EXP PMID:16617115; located in, EXP PMID:20199607; located in, EXP PMID:26633540
- rnhC: located in, ISS
- dnaN (Beta sliding clamp): located in, ISS
- lon (Lon protease): located in, EXP PMID:26633540
- glpD: located in, EXP PMID:19028882
- nrnA: located in, EXP PMID:26633540

cytosol (cellular component, GO:0005829)
- fba (Fructose-bisphosphate aldolase): located in, IDA PMID:26667841
- pfkA: located in, IDA PMID:26667841
- ackA (Acetate kinase): located in, IDA PMID:26667841
- tkt: located in, IDA PMID:26667841
- eno: located in, IDA PMID:25978044; located in, IDA PMID:23197176
- tuf: located in, IDA PMID:18411296
- pdhB: located in, IDA PMID:25978044; located in, IDA PMID:23197176
- pdhC: located in, IDA PMID:25978044
- pdhA: located in, IDA PMID:25978044
- pdhD: located in, IDA PMID:25978044

external side of plasma membrane (cellular component, GO:0009897)
- tuf: located in, IDA PMID:12421310
- pdhB: located in, IDA PMID:12421310

host cell endoplasmic reticulum (cellular component, GO:0044165)
- cards: located in, EXP PMID:29362229; located in, EXP PMID:34078958

membrane (cellular component, GO:0016020)
- tkt: located in, IDA PMID:26667841
- gpmI: located in, IDA PMID:26667841
- P1: located in, IDA PMID:25978044
- tuf: located in, IDA PMID:18411296
- gapA: located in, IDA PMID:26667841
- pyk: located in, IDA PMID:26667841
- pdhB: located in, IDA PMID:26667841; located in, IDA PMID:25978044
- pdhC: located in, IDA PMID:26667841; located in, IDA PMID:25978044
- pdhA: located in, IDA PMID:26667841; located in, IDA PMID:25978044
- pdhD: located in, IDA PMID:25978044
- ldh: located in, IDA PMID:26667841

plasma membrane (cellular component, GO:0005886)
- cards: located in, EXP PMID:20199607; located in, EXP PMID:16617115
- oppD (Oligopeptide transport ATP-binding protein OppD): located in, ISS
- oppF (Oligopeptide transport ATP-binding protein OppF): located in, ISS
- glpD: located in, EXP PMID:19028882
- oppB (Oligopeptide transport system permease protein OppB): located in, ISS
- oppC (Oligopeptide transport system permease protein OppC): located in, ISS
